# Raf inhibitor 2

Organism: Homo sapiens
Source: Probes & Drugs

Targets (7):
- APH1B (aph-1B gamma-secretase subunit): cellular pActivity 4.82
- PSENEN (presenilin enhancer, gamma-secretase subunit): cellular pActivity 4.82
- NCSTN (nicastrin): cellular pActivity 4.82
- PSEN2 (presenilin 2): cellular pActivity 4.82
- APH1A (aph-1A gamma-secretase subunit): cellular pActivity 4.82
- PSEN1 (presenilin 1): cellular pActivity 4.82
- LRRK2 (leucine rich repeat kinase 2): biochemical pActivity 7.91
